Gluconeogenesis
Mus musculus, PathWhiz, Enrichment Map gene sets

Identifier: PW000152
Note: members projected from human orthologs

Genes (21):
Slc25a11 Pank1 Mpc1 Aldoa Pgm1 Slc2a2 Pgam2 Slc37a4 Pgam1 Gpi1 Tpi1 Pcx Pck1 Hk2 Bpgm Mdh2 Galm G6pc1 Fbp1 Eno1b Ldha
